GOBP_SYNAPTIC_VESICLE_RECYCLING_VIA_ENDOSOME
Homo sapiens, MSigDB 2026.2.Hs, GO biological process

synaptic vesicle recycling via endosome

Exact source: GO:0036466

Members (7):
- AP1G1 (adaptor related protein complex 1 subunit gamma 1)
- BLOC1S6 (biogenesis of lysosomal organelles complex 1 subunit 6)
- ITSN1 (intersectin 1)
- BTBD8 (BTB domain containing 8)
- ITSN2 (intersectin 2)
- AP3D1 (adaptor related protein complex 3 subunit delta 1)
- GRIPAP1 (GRIP1 associated protein 1)
